# dopaminergic neuron differentiation

Organism: Homo sapiens
Source: Harmonizome dataset GO Biological Process Annotations 2025
Set type: biological process
Association: gene-biological process associations from curated gene annotations
Measurement: association by literature curation

The process in which a neuroblast acquires the specialized structural and functional features of a dopaminergic neuron, a neuron that secretes dopamine. (Gene Ontology, GO_0071542)

Genes (26):
- CDNF (cerebral dopamine neurotrophic factor)
- CSNK1D (casein kinase 1 delta)
- CTNNB1 (catenin beta 1)
- EN1 (engrailed homeobox 1)
- FGF8 (fibroblast growth factor 8)
- FOXA1 (forkhead box A1)
- FOXA2 (forkhead box A2)
- FZD1 (frizzled class receptor 1)
- LMX1A (LIM homeobox transcription factor 1 alpha)
- LMX1B (LIM homeobox transcription factor 1 beta)
- LRP6 (LDL receptor related protein 6)
- MANF (mesencephalic astrocyte derived neurotrophic factor)
- NR4A2 (nuclear receptor subfamily 4 group A member 2)
- OTX2 (orthodenticle homeobox 2)
- PHOX2A (paired like homeobox 2A)
- PHOX2B (paired like homeobox 2B)
- PITX3 (paired like homeodomain 3)
- RYK (receptor like tyrosine kinase)
- SHH (sonic hedgehog signaling molecule)
- VEGFA (vascular endothelial growth factor A)
- WNT1 (Wnt family member 1)
- WNT2 (Wnt family member 2)
- WNT3 (Wnt family member 3)
- WNT3A (Wnt family member 3A)
- WNT5A (Wnt family member 5A)
- WNT9B (Wnt family member 9B)

Link: http://amigo.geneontology.org/amigo/term/GO:0071542
